Gene set: HP_ATRIOVENTRICULAR_CANAL_DEFECT
Species: Homo sapiens
Database: MSigDB 2026.2.Hs, Human Phenotype Ontology
Description: Atrioventricular canal defect. A defect of the atrioventricular septum of the heart. [https://orcid.org/0000-0002-0736-9199, PMID:12632326]
Exact source: HP:0006695

Members (75):
ACVR2B ADAMTSL2 BRAF BRD4 BRPF1 CCDC22 CCDC32 CDC45 CDH2 CFAP45 CFAP53 CFC1 CIROP CIROZ CRELD1 DAND5 DEF6 DHCR7 DNAH9 DOHH DPYSL5 DYNC2LI1 EHMT1 EVC EVC2
FAAP100 FBN1 FOXF1 FRYL GATA4 GATA6 GCSH GDF1 GLI1 GLI3 HYLS1 IFT27 IFT56 INTU IRX5 JKAMP KAT6B KDM6A LONP1 LTBP3 LZTR1 MMP21 NEK1 NKX2-5 NKX2-6
NODAL NR2F2 PKD1L1 PLXND1 POLR1A PRKACA PRKACB PRKD1 PTPN11 PUF60 RAB34 RAF1 RBM8A SETD5 SMAD2 SUPT16H TBC1D32 TBX1 TBX5 TRIO VPS35L WASHC5 WBP4 WDPCP ZIC3
